Organism: Homo sapiens
Source: Human Phenotype Ontology gene annotations
Further genes annotated only to more specific terms: 449

Genes with this phenotype in their diseases (85):
- GJA1 (gap junction protein alpha 1): Oculodentodigital dysplasia (ORPHA:2710, frequent); Autosomal dominant palmoplantar keratoderma and congenital alopecia (ORPHA:1010, very frequent); Erythrokeratodermia variabilis (ORPHA:317, occasional)
- TP63 (tumor protein p63): ADULT syndrome (ORPHA:978, very frequent)
- FGFR2 (fibroblast growth factor receptor 2): Cutis gyrata-acanthosis nigricans-craniosynostosis syndrome (ORPHA:1555, occasional)
- TAT (tyrosine aminotransferase): Tyrosinemia type 2 (ORPHA:28378, occasional)
- IL17RC (interleukin 17 receptor C): Chronic mucocutaneous candidiasis (ORPHA:1334, very frequent)
- GDF6 (growth differentiation factor 6): Multiple synostoses syndrome (ORPHA:3237, occasional)
- DYNC2LI1 (dynein cytoplasmic 2 light intermediate chain 1): Ellis-Van Creveld syndrome (ORPHA:289, very frequent)
- HLA-B (major histocompatibility complex, class I, B): Reactive arthritis (ORPHA:29207, very frequent)
- CYB5R3 (cytochrome b5 reductase 3): Autosomal recessive methemoglobinemia (ORPHA:621, frequent)
- TGM1 (transglutaminase 1): Congenital ichthyosiform erythroderma (ORPHA:79394, frequent)
- ALOXE3 (arachidonate epidermal lipoxygenase 3): Congenital ichthyosiform erythroderma (ORPHA:79394, frequent)
- HR (HR lysine demethylase and nuclear receptor corepressor): Alopecia universalis (ORPHA:701, occasional)
- PRKAR1A (protein kinase cAMP-dependent type I regulatory subunit alpha): Acrodysostosis (ORPHA:950, very frequent)
- ACAN (aggrecan): Spondyloepimetaphyseal dysplasia, aggrecan type (ORPHA:171866, very frequent)
- CLEC7A (C-type lectin domain containing 7A): Chronic mucocutaneous candidiasis (ORPHA:1334, very frequent)
- EBP (EBP cholestenol delta-isomerase): X-linked dominant chondrodysplasia punctata (ORPHA:35173, occasional)
- CASR (calcium sensing receptor): Autosomal dominant hypocalcemia (ORPHA:428, frequent)
- CERS3 (ceramide synthase 3): Congenital ichthyosiform erythroderma (ORPHA:79394, frequent)
- EVC (EvC ciliary complex subunit 1): Ellis-Van Creveld syndrome (ORPHA:289, very frequent)
- LAMA3 (laminin subunit alpha 3): Severe generalized junctional epidermolysis bullosa (ORPHA:79404, very frequent)
- MAP3K20 (mitogen-activated protein kinase kinase kinase 20): Split-foot malformation-mesoaxial polydactyly syndrome (ORPHA:488232, frequent)
- GNA11 (G protein subunit alpha 11): Autosomal dominant hypocalcemia (ORPHA:428, frequent)
- CTSC (cathepsin C): Papillon-Lefèvre syndrome (ORPHA:678, frequent)
- IL17RA (interleukin 17 receptor A): Chronic mucocutaneous candidiasis (ORPHA:1334, very frequent)
- DSG4 (desmoglein 4): Monilethrix (ORPHA:573, very frequent)
- NDUFB11 (NADH:ubiquinone oxidoreductase subunit B11): Microphthalmia with linear skin defects syndrome (ORPHA:2556, occasional)
- CTLA4 (cytotoxic T-lymphocyte associated protein 4): Classic mycosis fungoides (ORPHA:2584, occasional)
- KRT1 (keratin 1): Striate palmoplantar keratoderma (ORPHA:50942, frequent)
- KRT86 (keratin 86): Monilethrix (ORPHA:573, very frequent)
- IL36RN (interleukin 36 receptor antagonist): Generalized pustular psoriasis (ORPHA:247353, very frequent)
- PDE4D (phosphodiesterase 4D): Acrodysostosis (ORPHA:950, very frequent)
- MSX1 (msh homeobox 1): Hypodontia-dysplasia of nails syndrome (ORPHA:2228, very frequent)
- ALOX12B (arachidonate 12-lipoxygenase, 12R type): Congenital ichthyosiform erythroderma (ORPHA:79394, frequent)
- SDR9C7 (short chain dehydrogenase/reductase family 9C member 7): Congenital ichthyosiform erythroderma (ORPHA:79394, frequent)
- TREX1 (three prime repair exonuclease 1): chilblain lupus 1 (OMIM:610448, occasional)
- HCCS (holocytochrome c synthase): Microphthalmia with linear skin defects syndrome (ORPHA:2556, occasional)
- FUCA1 (alpha-L-fucosidase 1): Fucosidosis (ORPHA:349, occasional)
- GDF5 (growth differentiation factor 5): Multiple synostoses syndrome (ORPHA:3237, occasional)
- EVC2 (EvC ciliary complex subunit 2): Ellis-Van Creveld syndrome (ORPHA:289, very frequent)
- NIPAL4 (NIPA like domain containing 4): Congenital ichthyosiform erythroderma (ORPHA:79394, frequent)
- GJB2 (gap junction protein beta 2): Keratoderma hereditarium mutilans (ORPHA:494, occasional)
- GJB4 (gap junction protein beta 4): Erythrokeratodermia variabilis (ORPHA:317, occasional)
- GJB3 (gap junction protein beta 3): Erythrokeratodermia variabilis (ORPHA:317, occasional)
- AP1S3 (adaptor related protein complex 1 subunit sigma 3): Generalized pustular psoriasis (ORPHA:247353, very frequent)
- IFT140 (intraflagellar transport 140): Cranioectodermal dysplasia 5 (OMIM:621180, 1/3)
- LAMB3 (laminin subunit beta 3): Severe generalized junctional epidermolysis bullosa (ORPHA:79404, very frequent)
- AKT1 (AKT serine/threonine kinase 1): Proteus syndrome (ORPHA:744, occasional)
- KRT83 (keratin 83): Monilethrix (ORPHA:573, very frequent)
- MBTPS2 (membrane bound transcription factor peptidase, site 2): Ichthyosis follicularis-alopecia-photophobia syndrome (ORPHA:2273, frequent)
- ABCA12 (ATP binding cassette subfamily A member 12): Congenital ichthyosiform erythroderma (ORPHA:79394, frequent)
- PRKACA (protein kinase cAMP-activated catalytic subunit alpha): Ellis-Van Creveld syndrome (ORPHA:289, very frequent)
- LEF1 (lymphoid enhancer binding factor 1): Ectodermal dysplasia 17 with or without limb malformations (OMIM:621224, 3/12)
- CDSN (corneodesmosin): Hypotrichosis simplex of the scalp (ORPHA:90368)
- LMNA (lamin A/C): Autosomal semi-dominant severe lipodystrophic laminopathy (ORPHA:280365, frequent); Familial partial lipodystrophy, Dunnigan type (ORPHA:2348, frequent)
- PNPLA1 (patatin like domain 1, omega-hydroxyceramide transacylase): Congenital ichthyosiform erythroderma (ORPHA:79394, frequent)
- KRT81 (keratin 81): Monilethrix (ORPHA:573, very frequent)
- NOG (noggin): Multiple synostoses syndrome (ORPHA:3237, occasional)
- CARD14 (caspase recruitment domain family member 14): Pityriasis rubra pilaris (ORPHA:2897, frequent)
- IL17F (interleukin 17F): Chronic mucocutaneous candidiasis (ORPHA:1334, very frequent)
- SULT2B1 (sulfotransferase family 2B member 1): Congenital ichthyosiform erythroderma (ORPHA:79394, frequent)
- TNFRSF1B (TNF receptor superfamily member 1B): Classic mycosis fungoides (ORPHA:2584, occasional)
- DSP (desmoplakin): Striate palmoplantar keratoderma (ORPHA:50942, frequent)
- HGD (homogentisate 1,2-dioxygenase): Alkaptonuria (ORPHA:56, frequent)
- DLX3 (distal-less homeobox 3): Tricho-dento-osseous syndrome (ORPHA:3352, frequent)
- FBXO22 (F-box protein 22): Tayoun-Maawali syndrome (OMIM:621184, 4/15)
- ADNP (activity dependent neuroprotector homeobox): Helsmoortel-Van der Aa syndrome (ORPHA:404448, occasional)
- ATP2A2 (ATPase sarcoplasmic/endoplasmic reticulum Ca2+ transporting 2): Darier disease (ORPHA:218, very frequent)
- SMARCAD1 (SNF2 related chromatin remodeling ATPase with DExD box 1): Huriez syndrome (ORPHA:384, very frequent)
- IRF6 (interferon regulatory factor 6): Autosomal dominant popliteal pterygium syndrome (ORPHA:1300, frequent)
- COX7B (cytochrome c oxidase subunit 7B): Microphthalmia with linear skin defects syndrome (ORPHA:2556, occasional)
- UBR1 (ubiquitin protein ligase E3 component n-recognin 1): Johanson-Blizzard syndrome (OMIM:243800)
- SLC39A4 (solute carrier family 39 member 4): Acrodermatitis enteropathica (ORPHA:37, frequent)
- CTSK (cathepsin K): Pycnodysostosis (ORPHA:763, frequent)
- CYB5A (cytochrome b5 type A): Autosomal recessive methemoglobinemia (ORPHA:621, frequent)
- CD28 (CD28 molecule): Classic mycosis fungoides (ORPHA:2584, occasional)
- LMX1B (LIM homeobox transcription factor 1 beta): Nail-patella syndrome (ORPHA:2614, very frequent)
- KRT74 (keratin 74): Hypotrichosis simplex of the scalp (ORPHA:90368)
- DSG1 (desmoglein 1): Striate palmoplantar keratoderma (ORPHA:50942, frequent)
- LAMC2 (laminin subunit gamma 2): Severe generalized junctional epidermolysis bullosa (ORPHA:79404, very frequent); epidermolysis bullosa, junctional 3B, severe (OMIM:619786, 1/1)
- SLC25A24 (solute carrier family 25 member 24): Progeroid syndrome, Petty type (ORPHA:2963, very frequent)
- KDSR (3-ketodihydrosphingosine reductase): Erythrokeratodermia variabilis (ORPHA:317, occasional)
- FGF9 (fibroblast growth factor 9): Multiple synostoses syndrome (ORPHA:3237, occasional)
- PRKACB (protein kinase cAMP-activated catalytic subunit beta): Ellis-Van Creveld syndrome (ORPHA:289, very frequent)
- TRAF3IP2 (TRAF3 interacting protein 2): Chronic mucocutaneous candidiasis (ORPHA:1334, very frequent)
- GLI1 (GLI family zinc finger 1): Ellis-Van Creveld syndrome (ORPHA:289, very frequent)

Genes in whose patients this phenotype was looked for and not seen (23):
- DSP : keratosis palmoplantaris striata 2 (OMIM:612908, 0/26)
- MAP2K2 : cardiofaciocutaneous syndrome 1 (OMIM:115150, 0/2)
- SOX18 (SRY-box transcription factor 18): hypotrichosis-lymphedema-telangiectasia syndrome (OMIM:607823, 0/5)
- KRT10 (keratin 10): ichthyosis, annular epidermolytic 1 (OMIM:607602, 0/2)
- ZNF141 (zinc finger protein 141): polydactyly, postaxial, type A6 (OMIM:615226, 0/4)
- CDH3 (cadherin 3): congenital hypotrichosis with juvenile macular dystrophy (OMIM:601553, 0/1)
- KRT74 : hypotrichosis 3 (OMIM:613981, 0/14)
- APCDD1 (APC down-regulated 1): hypotrichosis 1 (OMIM:605389, 0/19)
- RPL21 (ribosomal protein L21): hypotrichosis 12 (OMIM:615885, 0/13)
- LIPH (lipase H): hypotrichosis 7 (OMIM:604379, 0/3)
- MAP2K1 : cardiofaciocutaneous syndrome 1 (OMIM:115150, 0/2)
- AAGAB : palmoplantar keratoderma, punctate type 1A (OMIM:148600, 0/3)
- TBX4 : coxopodopatellar syndrome (OMIM:147891, 0/15)
- TGM5 (transglutaminase 5): acral peeling skin syndrome (OMIM:609796, 0/6)
- EPS8L3 (EPS8 signaling adaptor L3): hypotrichosis 5 (OMIM:612841, 0/9)
- KRT1 : keratosis palmoplantaris striata 3 (OMIM:607654, 0/14)
- CDSN : hypotrichosis 2 (OMIM:146520, 0/34)
- ENPP1 (ectonucleotide pyrophosphatase/phosphodiesterase 1): hypopigmentation-punctate palmoplantar keratoderma syndrome (OMIM:615522, 0/1)
- ALDH3A2 (aldehyde dehydrogenase 3 family member A2): Sjogren-Larsson syndrome (OMIM:270200, 0/36)
- ST14 (ST14 transmembrane serine protease matriptase): autosomal recessive congenital ichthyosis 11 (OMIM:602400, 0/1)
- KRAS : cardiofaciocutaneous syndrome 1 (OMIM:115150, 0/2)
- BRAF : cardiofaciocutaneous syndrome 1 (OMIM:115150, 0/2)
- GTF2H4 (general transcription factor IIH subunit 4): (OMIM:621435, 0/1)

Phenotype: Abnormal nail morphology
Abnormal structure or appearance of the nail.
Identifier: HP:0001597
Synonyms: Abnormality of the nail
Parent terms: is a Abnormal skin adnexa morphology
Child terms with annotated genes: Abnormal fingernail morphology (193); Nail bed telangiectasia (2); Onychogryphosis (28); Fragile nails (35); Thin nail (19); Nail dysplasia (158); Aplasia/Hypoplasia of the nails (272); Abnormal toenail morphology (165); Chronic monilial nail infection (2); Nail dystrophy (159); Abnormal subungual morphology (13); Pyramidal skinfold extending from the base to the top of the nails (1); Abnormal nail attachment (24); Abnormal nail surface (46); Nail bed hemorrhage (2); Abnormal nail growth (3); Nailfold capillary tortuosity (3); Abnormality of nail color (20); Abnormal periungual morphology (29); Neoplasm of the nail (3); Splinter hemorrhages (1); Longitudinal erythronychia (1); Onychoheterotopia (1)
